Set: protein localization to kinetochore
Species: Homo sapiens
Database: Harmonizome dataset GO Biological Process Annotations 2023
Description: Any process in which a protein is transported to, or maintained at, the kinetochore. (Gene Ontology, GO_0034501)
Link: http://amigo.geneontology.org/amigo/term/GO_0034501
Set type: biological process
Association: gene-biological process associations from curated gene annotations
Measurement: association by literature curation

Genes (12):
- AURKB (aurora kinase B)
- KNL1 (kinetochore scaffold 1)
- TTK (TTK protein kinase)
- MTBP (MDM2 binding protein)
- BUB3 (BUB3 mitotic checkpoint protein)
- KNTC1 (kinetochore associated 1)
- ZW10 (zw10 kinetochore protein)
- CDK1 (cyclin dependent kinase 1)
- ZWILCH (zwilch kinetochore protein)
- CHAMP1 (chromosome alignment maintaining phosphoprotein 1)
- SPDL1 (spindle apparatus coiled-coil protein 1)
- IK (IK cytokine)
